Transcription factor: VEZF1 (vascular endothelial zinc finger 1)
Species: Homo sapiens
Database: ChEA3 tissue library, fibroblast
Content: genes co-expressed with the factor in samples of this tissue

Co-expressed genes (300):
EIF5AP3, SUGT1P2, ATP6V0E1P1, AKIRIN2P1, OPN1MW, BANF1P1, MLH3, IFIT1P1, RPSAP13, DCAF10, MEPE, RP13-210D15.9, AGKP1, NRG4, ZNF717, RP11-277I20.3, CALML4, MTCO2P19, DCST2, RPL23AP39, UQCRHP3, GPANK1, RPL23AP32, RP11-397A15.4, HPS4,
MTND2P16, RP3-365I19.2, E2F2, NEMP2, KRT90P, ITSN2, KDM5A, MTFR1, RP11-314N13.10, IQCB1, RIOK1, TRIM45, MLYCD, ASIC3, ZFP69, AMZ2P1, RP1-73A14.1, RASGRP4, NFE2L2, NPIPB5, NPIPA5, RMI2, MDH1B, SIRT4, DOP1A,
DAB1, CEP97, TATDN2P2, GRTP1, HMGB1P14, USP43, SMIM35, RP11-70F11.2, TAF3, BRCA1, ZBTB14, PEX13, KLF3P1, KCNMB3, NPM1P9, FAN1, RPS14P4, PRR5-ARHGAP8, ATAD5, WHAMMP2, CCDC73, BIN2, ANKRD36C, SPG11, SOWAHC,
RPS15AP10, RP5-966M1.7, ZNF37BP, PHIP, TRNT1, CD200R1L, CTD-2613O8.1, THRAP3, INIP, RBM4B, RP11-391J13.1, ZFYVE16, KB-1683C8.1, UBE2Q2P1, CHAF1A, RP11-404E12.1, CRELD2, CEP295, SAPCD1, ARHGEF19, LSM6P2, MTUS2, HCN3, RP3-468K18.5, ADAMTS3,
AC002543.2, DDX46, MED1, PHKB, RP11-8P13.1, RP11-757C15.4, FRMD5, RPL32P34, EEF1AKMT2, GRAMD2A, CENPU, NFKBID, FAM76B, RP11-393I2.2, HERPUD2, ATP5PDP2, RPS11P5, AKR1B15, NPIPB1P, RP11-578F21.1, PARP6, RNGTT, SCN8A, PSMF1, RPL21P41,
TBC1D5, IL15RA, RBMS3, LHFPL6, CPNE5, RBM26, CHD2, MTHFD2L, PEAR1, RP11-851M3.1, MARF1, PPP1R42, DDX1, NCOA6, RUSF1, STRAP, AC013429.4, RALGPS2, RGPD6, SLFN12, MED13, RPS20P1, TOX, POLD3, APC,
PHLDB3, CPT2, NR2C2, CDADC1, USP14, STX1B, PATL1, NPIPA1, AC244489.1, TIGD7, ARL13A, CTD-2583A14.11, AC125232.1, RP11-174O3.3, LMBRD1, TJP1, DNA2, ITPR2, OOEP, ZNF639, NLGN1, TTLL10, CREB1, RMI1, VGLL3,
HNRNPCP8, MROH8, EHBP1, CRNKL1, ADGRA3, SLC38A4, TCF12, TRIM52, NPM1P17, SLC33A1, KMT2A, C3orf49, PRKCI, MTRNR2L8, UTP23, AP3M1, EBAG9, TRIM60, PCNX4, NCOA3, PCDHGA1, SMIM10L1, VPS13B, HMGN1P10, GCLM,
DCAF1, TNRC6B, WASHC2A, RP3-477M7.5, MT1M, RP11-583F2.1, LILRB1, SLC12A8, BAG2, DYNLT2B, ZNF793, ALPK2, NPIPA8, CHIT1, FUT6, GORASP2, ANKRD30A, R3HDM1, NUP98, ZNF706, SNX18, PRR4, ZNF532, ARHGAP21, TENT2,
UBE2J1, MTCYBP22, DCAF16, ZC3H11A, ABCC3, TCERG1, TMEM245, AC005682.6, GULP1, RP11-347C12.1, RAB11FIP1P1, ZBTB37, ERBIN, EPHA4, ZFYVE9, NAPEPLD, NLK, SPIN1, DNAJC13, POP4, ZNF134, PJA1, FPR2, EIF3EP2, RYK,
ZNF730, UBE2Q2P16, RP11-531F16.3, DSEL, CTTNBP2NL, GSK3B, ACAP2, RAB8B, BRAF, AC005017.2, ZNF292, FMO5, PTCD2, SYTL2, POU5F1P5, ARFIP1, NPIPA7, AC016142.1, AC104981.1, AL133335.1, MYO1F, RP11-472I20.5, PRAP1, MYLK, SIX4,
ZMAT3, DDX20, GCNT7, EIF4EBP2, CCNG2, MKLN1, RP11-420A21.1, PHF3, RFX7, RALGAPA2, RHOBTB3, MBD5, RP11-287D1.3, MBNL1, MMGT1, STAG1, NF1, ELK4, CCDC17, SMAD4, ARHGAP29, EPS15, ZNF280C, RNF168, HIVEP1
